Organism: Homo sapiens
Source: Enrichr library Rummagene signatures
Set type: gene sets mined from supplementary tables of open-access papers
Resource: https://rummagene.com/

Labelled up (128):
- GBP2 (guanylate binding protein 2)
- GADD45G (growth arrest and DNA damage inducible gamma)
- ALOX12 (arachidonate 12-lipoxygenase, 12S type)
- H4C2 (H4 clustered histone 2)
- MAB21L4 (mab-21 like 4)
- H4C13 (H4 clustered histone 13)
- IRF7 (interferon regulatory factor 7)
- XDH (xanthine dehydrogenase)
- NEDD4L (NEDD4 like E3 ubiquitin protein ligase)
- H4C14 (H4 clustered histone 14)
- SLC6A2 (solute carrier family 6 member 2)
- MBL2 (mannose binding lectin 2)
- RFLNA (refilin A)
- RIN2 (Ras and Rab interactor 2)
- DHX58 (DExH-box helicase 58)
- CHAD (chondroadherin)
- IFI27L2 (interferon alpha inducible protein 27 like 2)
- MX1 (MX dynamin like GTPase 1)
- CASTOR1 (cytosolic arginine sensor for mTORC1 subunit 1)
- SLC31A1 (solute carrier family 31 member 1)
- CLEC4D (C-type lectin domain family 4 member D)
- SLC39A4 (solute carrier family 39 member 4)
- USP18 (ubiquitin specific peptidase 18)
- H4C16 (H4 histone 16)
- H4C8 (H4 clustered histone 8)
- ATP1B1 (ATPase Na+/K+ transporting subunit beta 1)
- PHF11 (PHD finger protein 11)
- GADD45B (growth arrest and DNA damage inducible beta)
- APCDD1 (APC down-regulated 1)
- ACOT7 (acyl-CoA thioesterase 7)
- AKR1B1 (aldo-keto reductase family 1 member B)
- KLF13 (KLF transcription factor 13)
- CHAC1 (ChaC glutathione specific gamma-glutamylcyclotransferase 1)
- SPHK1 (sphingosine kinase 1)
- XPNPEP1 (X-prolyl aminopeptidase 1)
- BCL2L1 (BCL2 like 1)
- LOX (lysyl oxidase)
- PLPP1 (phospholipid phosphatase 1)
- H4C4 (H4 clustered histone 4)
- IFIT3 (interferon induced protein with tetratricopeptide repeats 3)
- SULT1A1 (sulfotransferase family 1A member 1)
- H2BC11 (H2B clustered histone 11)
- H4C9 (H4 clustered histone 9)
- BST2 (bone marrow stromal cell antigen 2)
- MMRN2 (multimerin 2)
- ITIH4 (inter-alpha-trypsin inhibitor heavy chain 4)
- FOS (Fos proto-oncogene, AP-1 transcription factor subunit)
- LGALS3BP (galectin 3 binding protein)
- MVB12A (multivesicular body subunit 12A)
- SGK1 (serum/glucocorticoid regulated kinase 1)
- SLC2A6 (solute carrier family 2 member 6)
- SULT1A4 (sulfotransferase family 1A member 4)
- FAM107A (family with sequence similarity 107 member A)
- MCF2L (MCF.2 cell line derived transforming sequence like)
- PIM3 (Pim-3 proto-oncogene, serine/threonine kinase)
- GP1BB (glycoprotein Ib platelet subunit beta)
- CDKN1A (cyclin dependent kinase inhibitor 1A)
- REG3G (regenerating family member 3 gamma)
- AMIGO2 (adhesion molecule with Ig like domain 2)
- H4C3 (H4 clustered histone 3)
- MAP3K6 (mitogen-activated protein kinase kinase kinase 6)
- STAT1 (signal transducer and activator of transcription 1)
- IFIT2 (interferon induced protein with tetratricopeptide repeats 2)
- SELL (selectin L)
- EIF2AK2 (eukaryotic translation initiation factor 2 alpha kinase 2)
- RGCC (regulator of cell cycle)
- BPIFA1 (BPI fold containing family A member 1)
- NAXD (NAD(P)HX dehydratase)
- CMPK2 (cytidine/uridine monophosphate kinase 2)
- MYCLP1 (MYCL pseudogene 1)
- H4C12 (H4 clustered histone 12)
- LY6G6C (lymphocyte antigen 6 family member G6C)
- MYRIP (myosin VIIA and Rab interacting protein)
- OGFR (opioid growth factor receptor)
- IFI27L1 (interferon alpha inducible protein 27 like 1)
- STAT2 (signal transducer and activator of transcription 2)
- IL1B (interleukin 1 beta)
- IFITM3 (interferon induced transmembrane protein 3)
- GBP3 (guanylate binding protein 3)
- CHI3L1 (chitinase 3 like 1)
- SEMA7A (semaphorin 7A (JohnMiltonHagen blood group))
- SULT1A3 (sulfotransferase family 1A member 3)
- IFITM2 (interferon induced transmembrane protein 2)
- GBP1 (guanylate binding protein 1)
- FKBP5 (FKBP prolyl isomerase 5)
- H4C6 (H4 clustered histone 6)
- RIN3 (Ras and Rab interactor 3)
- H4C11 (H4 clustered histone 11)
- SCGB3A1 (secretoglobin family 3A member 1)
- CDKN1C (cyclin dependent kinase inhibitor 1C)
- TCN2 (transcobalamin 2)
- RSAD2 (radical S-adenosyl methionine domain containing 2)
- H4C1 (H4 clustered histone 1)
- GUCY1B1 (guanylate cyclase 1 soluble subunit beta 1)
- LIMS2 (LIM zinc finger domain containing 2)
- IFI35 (interferon induced protein 35)
- H2BC5 (H2B clustered histone 5)
- ATP2A3 (ATPase sarcoplasmic/endoplasmic reticulum Ca2+ transporting 3)
- MYCL (MYCL proto-oncogene, bHLH transcription factor)
- SULT1A2 (sulfotransferase family 1A member 2)
- COPS8 (COP9 signalosome subunit 8)
- KLF9 (KLF transcription factor 9)
- UBA7 (ubiquitin like modifier activating enzyme 7)
- PSMB1 (proteasome 20S subunit beta 1)
- IRF9 (interferon regulatory factor 9)
- DCXR (dicarbonyl and L-xylulose reductase)
- IFI27 (interferon alpha inducible protein 27)
- LTF (lactotransferrin)
- SRGN (serglycin)
- ANGPTL4 (angiopoietin like 4)
- FAS (Fas cell surface death receptor)
- MX2 (MX dynamin like GTPase 2)
- RPS2 (ribosomal protein S2)
- H2BC13 (H2B clustered histone 13)
- S100A9 (S100 calcium binding protein A9)
- TSPO (translocator protein)
- TINAGL1 (tubulointerstitial nephritis antigen like 1)
- H4C5 (H4 clustered histone 5)
- PARP14 (poly(ADP-ribose) polymerase family member 14)
- USP41P (ubiquitin specific peptidase 41, pseudogene)
- RBP7 (retinol binding protein 7)
- H4C15 (H4 clustered histone 15)
- EFNB1 (ephrin B1)
- LPL (lipoprotein lipase)
- OAS2 (2'-5'-oligoadenylate synthetase 2)
- S100A8 (S100 calcium binding protein A8)
- CHIA (chitinase acidic)
- RTP4 (receptor transporter protein 4)

Set: PMC5815852-elife-30842-fig2-data4.xls-up To 90 Mg kg-Unnamed 1
Study: PMC5815852
